Organism: Rattus norvegicus
Source: Rat Genome Database disease ontology annotations
Evidence codes: ISO sequence orthology; ISS sequence or structural similarity

Genes annotated directly (2):
- Idua (alpha-L-iduronidase): ISO from ClinVar PMID:12203999
- Ids (iduronate 2-sulfatase): ISO from CTD; ISO from OMIM; ISO from ClinVar PMID:10215411; 3 more

Disease: mucopolysaccharidosis II
A mucopolysaccharidosis characterized by a deficiency of the lysosomal enzyme iduronate sulfatase.
Identifier: DOID:12799
Synonyms: deficiency of iduronate-2-sulphatase; Hunter's syndrome; Hunter syndrome; Hunter syndrome, gargoylism; I2S Deficiency; IDS deficiency
Parent terms: is a mucopolysaccharidosis; is a X-Linked Intellectual Developmental Disorders
